cocaine preference
Rattus norvegicus, Rat Genome Database, Mammalian Phenotype annotations

predilection to ingest cocaine over other substances

Identifier: MP:0001988
Parent terms: is a preference for addictive substance; is a abnormal cocaine self-administration

Genes whose perturbation gives this phenotype (1):
- Bdnf (brain-derived neurotrophic factor): PMID:23583595
